Set: lytic vacuole membrane (GO:0098852)
Species: Danio rerio
Database: FishEnrichr library GO Cellular Component 2018
Set type: genes annotated to a Gene Ontology cellular component

Genes (32):
arl8a, arl8ba, arl8bb, ctns, cyb561, cyb561a3a, cyb561a3b, cybrd1, depdc5, hm13, mcoln1a, mcoln1b, mcoln3a, mios, psen2, rnf152, seh1l, si:ch211-251f6, slc66a1, sppl2b, sppl3, tecpr1a, tecpr1b, tmem106bb, tmem192,
tmem44, tpcn2, trim23, vps39, wdr24, zgc:136254, zgc:173443
